# MBD1 (methyl-CpG binding domain protein 1)

Organism: Homo sapiens
Source: ChEA3 tissue library, muscle
Content: genes co-expressed with the factor in samples of this tissue

Co-expressed genes (300):
PPP6R1 USP20 SCYL1 MUS81 PTOV1 PEX14 KLC2 GGA3 CDIP1 SCRIB MARK2 DNM2 MIGA2 GPS1 LRCH4 SCAF1 TAB1 CLASRP ZNF777 POLRMT XAB2 TUT1 TRMT1 ZNF446 PHRF1
FAM234A EVI5L SYMPK CTB-50L17.10 KLHL25 CCDC9 ANO8 TOP3B ZNF692 APBB1 ZFTRAF1 AKAP8L ZBTB17 ZNF444 CASKIN2 ATG4B RHOT2 TSC2 AXIN1 CXXC1 SMG5 TBL3 ABTB2 TMEM161A E4F1
FHIP2B TMEM63B FZR1 SH3BP5L MED16 WBP2 SRF PTPN23 GIT1 ATG9A KMT2B SART1 PPP2R1A ZNF319 ENTPD6 PAF1 KRABD3 TBC1D25 RPAP1 ANAPC2 LRSAM1 DNAJB2 ARRDC1 TPRN ASCC2
POMGNT1 NOC4L ACTR1A SAFB CEP131 DNAJC11 SCAMP3 CCDC22 UBE2O GMEB2 MAPKAPK2 SUPT5H HSPBP1 ZMIZ2 DDX54 JUP SHARPIN RBM42 VAC14 DCAF15 RNPEPL1 PCYT2 CCAR2 MAP7D1 DAPK3
ABCD1 RNF167 INTS1 TRPC4AP FBRS PRKRIP1 MUL1 MGRN1 ATG2A RAB40C STARD3 CHERP ATAD3A TSNARE1 SNAPC4 BAG6 REXO1 INPP5E SGTA ZNF653 RNF31 DUS1L CABLES2 MIER2 KLC4
UBE2M TJAP1 CLTB PRCC SAMD1 FLOT1 LONP1 ROGDI ZNF513 VPS37C KAT5 CDC34 BRPF3 ZBTB7B UBE2J2 XRCC1 HNRNPUL2-BSCL2 NAA80 ATP6V0D1 INTS15 ZNF282 ZBTB42 TAF6 TFPT ZFYVE19
FAM219A TSSC4 PRPF6 SPOUT1 BAK1 CRTC2 UPF1 WDR24 DPH7 TEAD3 TMEM129 NECAB3 SLC26A6 ZNF335 SH3GLB2 ESS2 LRRC14 EIF4G1 SGSM3 SBF1 ZC3H3 MAFG ACAP3 FIZ1 PTPA
CCDC124 INO80E USP5 TBC1D10B HK1 TRMT2A TMEM259 BCAR1 TOM1L2 ITPK1 LDB1 ZNF316 MAPK8IP3 TBKBP1 PELP1 GIGYF1 LYPLA2 FARSA BRPF1 AUP1 THAP4 PPP6R2 YJU2B DHX38 GORASP1
ZNF775 ZNF512B ATP5MF-PTCD1 RALY UBTF TELO2 GBA2 TMEM94 PRPF40B ARL8A INTS11 RHBDD3 FLOT2 FO538757.1 HCFC1 HSF1 PRR12 TYK2 RANBP3 RFX1 MARK4 MAP1S PLEKHM2 SPPL2B KRI1
VPS9D1 FBRSL1 ULK1 HGH1 PCIF1 TUFM MLLT1 TAF1C WASH2P AJM1 HSPB1 P4HTM ACP2 ELMO2 RGL2 PIAS4 GLI4 PSKH1 UBALD1 CDK16 DHX34 CPSF1 TIMM44 APEH TSC22D4
GTF3C5 CRAMP1 TMED1 TMEM25 DOT1L ARMC7 UBA1 EDC4 NRBP1 ZNF205 NOL6 MRTFA PPP1R26 MED24 MCRS1 CNPPD1 PPIL2 SIN3B ZNF574 FXR2 ZNF408 ABCB8 MED15 DAB2IP KDM4B
PPP5C SLC26A11 WASH3P STRN4 TARBP2 IRF2BP1 FAAP100 MIB2 DNAJC4 ZNF764 ATP13A1 ARHGEF11 STK11IP TAOK2 COASY SCMH1 SNTA1 RNF208 PNKP SELENOO CLCN7 TAF6L GRK2 SLC25A23 KLHDC8B
